succinate-CoA ligase complex
Macaca mulatta, Gene Ontology annotations

A heterodimeric enzyme complex, usually composed of an alpha and beta chain. Functions in the TCA cycle, hydrolyzing succinyl-CoA into succinate and CoA, thereby forming ATP or GTP.

Identifier: GO:0042709
Parent terms: is a tricarboxylic acid cycle heteromeric enzyme complex
Child terms with annotated genes: succinate-CoA ligase complex (ADP-forming) (2); succinate-CoA ligase complex (GDP-forming) (2)
Aspect: cellular component
Evidence codes: IBA biological aspect of ancestor

Genes annotated directly (2):
- SUCLG2 (succinate-CoA ligase GDP-forming subunit beta): part of, IBA
- SUCLA2 (succinate-CoA ligase ADP-forming subunit beta): part of, IBA

Further genes annotated to more specific terms (1):
- SUCLG1 (succinate-CoA ligase GDP/ADP-forming subunit alpha)
